Organism: Homo sapiens
Source: Enrichr library Rummagene signatures
Set type: gene sets mined from supplementary tables of open-access papers
Resource: https://rummagene.com/

Labelled up (95):
- ABI3BP (ABI family member 3 binding protein)
- ACTG2 (actin gamma 2, smooth muscle)
- ADAMTS3 (ADAM metallopeptidase with thrombospondin type 1 motif 3)
- ADGRG6 (adhesion G protein-coupled receptor G6)
- AHNAK2 (AHNAK nucleoprotein 2)
- AHR (aryl hydrocarbon receptor)
- AK5 (adenylate kinase 5)
- ALPK2 (alpha kinase 2)
- ASCL1 (achaete-scute family bHLH transcription factor 1)
- C1S (complement C1s)
- C3AR1 (complement C3a receptor 1)
- CALCRL (calcitonin receptor like receptor)
- CCND2 (cyclin D2)
- CCNE2 (cyclin E2)
- CDC6 (cell division cycle 6)
- CENPV (centromere protein V)
- CHRNA5 (cholinergic receptor nicotinic alpha 5 subunit)
- CITED1 (Cbp/p300 interacting transactivator with ED-rich tail 1)
- CNTFR (ciliary neurotrophic factor receptor)
- CP (ceruloplasmin)
- CPQ (carboxypeptidase Q)
- CXCL14 (C-X-C motif chemokine ligand 14)
- DAB2 (DAB adaptor protein 2)
- DCX (doublecortin)
- DDIAS (DNA damage induced apoptosis suppressor)
- EDIL3 (EGF like and discoidin domains 3)
- EDN1 (endothelin 1)
- EFEMP1 (EGF-like fibulin extracellular matrix protein 1)
- ELAVL4 (ELAV like RNA binding protein 4)
- ENPP1 (ectonucleotide pyrophosphatase/phosphodiesterase 1)
- EPHA5 (EPH receptor A5)
- FANCI (FA complementation group I)
- FBXO32 (F-box protein 32)
- FERMT1 (FERM domain containing kindlin 1)
- FLRT2 (fibronectin leucine rich transmembrane protein 2)
- FZD6 (frizzled class receptor 6)
- GAD1 (glutamate decarboxylase 1)
- GALNT5 (polypeptide N-acetylgalactosaminyltransferase 5)
- GCNT1 (glucosaminyl (N-acetyl) transferase 1)
- GLRA2 (glycine receptor alpha 2)
- GNG4 (G protein subunit gamma 4)
- GPR12 (G protein-coupled receptor 12)
- GPR19 (G protein-coupled receptor 19)
- GRIK3 (glutamate ionotropic receptor kainate type subunit 3)
- GULP1 (GULP PTB domain containing engulfment adaptor 1)
- HAPLN1 (hyaluronan and proteoglycan link protein 1)
- KCND2 (potassium voltage-gated channel subfamily D member 2)
- KITLG (KIT ligand)
- LAYN (layilin)
- LGR5 (leucine rich repeat containing G protein-coupled receptor 5)
- LIPH (lipase H)
- LOX (lysyl oxidase)
- LUM (lumican)
- MAGEE2 (MAGE family member E2)
- MARCHF2 (membrane associated ring-CH-type finger 2)
- MCM10 (minichromosome maintenance 10 replication initiation factor)
- ME1 (malic enzyme 1)
- MFAP5 (microfibril associated protein 5)
- MOB3B (MOB kinase activator 3B)
- MPPED2 (metallophosphoesterase domain containing 2)
- NEXN (nexilin F-actin binding protein)
- NLGN3 (neuroligin 3)
- NMRK1 (nicotinamide riboside kinase 1)
- NT5DC1 (5'-nucleotidase domain containing 1)
- OCM (oncomodulin)
- OCM2 (oncomodulin 2)
- OIP5 (Opa interacting protein 5)
- OLIG2 (oligodendrocyte transcription factor 2)
- PALMD (palmdelphin)
- PCLAF (PCNA clamp associated factor)
- PDGFD (platelet derived growth factor D)
- PI15 (peptidase inhibitor 15)
- POLE2 (DNA polymerase epsilon 2, accessory subunit)
- POPDC3 (popeye domain cAMP effector 3)
- POSTN (periostin)
- PPFIA2 (PPFI scaffold protein A2)
- PRIM1 (DNA primase subunit 1)
- PRSS35 (serine protease 35)
- PTEN (phosphatase and tensin homolog)
- RAD51 (RAD51 recombinase)
- RAPGEF4 (Rap guanine nucleotide exchange factor 4)
- RASGRP1 (RAS guanyl releasing protein 1)
- RNASE1 (ribonuclease A family member 1, pancreatic)
- SCG3 (secretogranin III)
- SEMA3C (semaphorin 3C)
- SLC2A12 (solute carrier family 2 member 12)
- SLC46A3 (solute carrier family 46 member 3)
- SLIT1 (slit guidance ligand 1)
- SLIT2 (slit guidance ligand 2)
- ST3GAL6 (ST3 beta-galactoside alpha-2,3-sialyltransferase 6)
- SYT4 (synaptotagmin 4)
- THBS1 (thrombospondin 1)
- TMEM71 (transmembrane protein 71)
- WDR76 (WD repeat domain 76)
- ZDHHC22 (zDHHC palmitoyltransferase 22)

Gene list: PMC6872649-41419 2019 2120 MOESM5 ESM.xlsx-Top 50 Features UP IN SENSITIVE-Unnamed 1
Study: PMC6872649
